Organism: Homo sapiens
Source: miEAA, miRBase Seed family mature

microRNAs (1):
- hsa-miR-660-5p

microRNA set: ACCCAUU
